# PMC3066660__F6

Organism: Homo sapiens
Source: Harmonizome dataset PFOCR Pathway Figure Associations 2024
Set type: pathway
Association: protein-pathway associations extracted from figures in published literature
Measurement: association by literature curation

Significantly expressed genes in cytokine-cytokine receptor interaction pathway disturbed by SM at different time points (Pathway Figure Optical Character Recognition, )

Genes (22):
- AMH (anti-Mullerian hormone)
- FLT3 (fms related receptor tyrosine kinase 3)
- EDA (ectodysplasin A)
- EDAR (ectodysplasin A receptor)
- CCL17 (C-C motif chemokine ligand 17)
- CXCL9 (C-X-C motif chemokine ligand 9)
- LEP (leptin)
- EPO (erythropoietin)
- NGFR (nerve growth factor receptor)
- SST (somatostatin)
- EPOR (erythropoietin receptor)
- PRL (prolactin)
- FAS (Fas cell surface death receptor)
- TPO (thyroid peroxidase)
- HGF (hepatocyte growth factor)
- CCL1 (C-C motif chemokine ligand 1)
- LTBR (lymphotoxin beta receptor)
- TNF (tumor necrosis factor)
- OSM (oncostatin M)
- KITLG (KIT ligand)
- MPL (MPL proto-oncogene, thrombopoietin receptor)
- ACR (acrosin)

Study: PMC3066660
Link: https://pfocr.wikipathways.org/figures/PMC3066660__F6.html
